# Amyotrophic Lateral Sclerosis 1

Organism: Homo sapiens
Source: Enrichr library PhenGenI Association 2021
Set type: genes mapped to variants associated with a trait
Resource: https://www.ncbi.nlm.nih.gov/gap/phegeni

Genes (146):
ABCC12 ABCG1 ADAMTSL1 ADGRD1 AKAP8P1 ALCAM ANK3 ANKRD29 ANXA3 ARID1A ASB13 ASIC2 ASS1P10 ATP2B2 BMPR1B BRINP2 C17orf67 C5orf15 C9orf72 CALML3 CALN1 CAMTA1 CASC11 CASC8 CCSER1
CCT6B CHODL CKS1BP5 CRBN CSMD1 CTNND2 DACH1 EPB41 ERBB4 ETNPPL ETS1 FOXA2 GLRX5 GLULP6 GSE1 HADH HOXD10 HSPA9P1 IDE IFNK IGBP1P5 INPP4B IQCF1 IQCF5 ITGA9
JKAMPP1 KC6 KCNMB2 KIRREL3-AS3 KLF6 KRT18P3 KRT18P55 LAMA2 LAPTM4A LDHC LEF1 LINC00111 LINC00351 LINC00424 LINC00474 LINC00701 LOC101927960 LOC102724102 LOC643339 LRRC8C MACIR MACROD2 MAP3K7 MASP1 METTL21A
MIR1207 MIR1208 MIR1289-2 MIR1976 MIR346 MIR3667 MIR379 MIR4275 MIR4643 MIR548AD MIR7160 MRAS NASPP1 NEDD4L NFASC NFATC2 NME1P1 NOG NPM1P1 NPM1P6 NUDT12 OLFM4 OPCML OSBPL9P3 OSTC
PDGFRL PDLIM5 PFKP PITRM1-AS1 PLXNA1 PROCR PRR23E PSD3 RBM19 RGS6 RNU7-34P RPL23AP28 RPL5P35 RPL7AP57 RPL7L1P4 RPS16P2 RPS17P8 RPS3AP9 RRAGC SEC16B SLC25A12 SLC25A5P2 SLC4A1APP2 SLC9A9 SMARCA2
SNORD114-31 ST6GALNAC3 STON1 STON1-GTF2A1L SUMF1 SYNPO2 TBXAS1 TCL6 TFAP2A TMEM132B TMEM132E TMPRSS2 TPI1P1 TRE-CTC12-1 TRPM8 TSPAN9 TUBB6P1 UNC13A VLDLR-AS1 WAPL ZFYVE26
